cornea epithelium hyperplasia
Mus musculus, Mouse Genome Informatics, Mammalian Phenotype annotations of single-gene genotypes

increase in the number of normal cells in normal arrangement in the corneal epithelium, typically resulting in increased size

Identifier: MP:0020857
Synonyms: corneal epithelium hyperplasia; hyperplastic corneal epithelium
Parent terms: is a abnormal cornea epithelium morphology

Genes whose perturbation gives this phenotype (6):
- Bld (blind): Bld/Bld<+> PMID:5656921
- Bmal1 (basic helix-loop-helix ARNT like 1): Bmal1<tm1Bra>/Bmal1<tm1Bra> PMID:16847346
- Dkk2 (dickkopf WNT signaling pathway inhibitor 2): Dkk2<tm1Lmgd>/Dkk2<tm1Lmgd> PMID:16672341
- Dstn (destrin): Dstn<corn1>/Dstn<corn1> PMID:11182022; Dstn<corn1>/Dstn<corn1-2J> PMID:12700171; Dstn<corn1>/Dstn<corn1> PMID:12700171
- Klhl20 (kelch-like 20): Klhl20<Gt(XF202)Byg>/Klhl20<Gt(XF202)Byg> PMID:22511632
- Krt4 (keratin 4): Krt4<tm1Rak>/Krt4<tm1Rak> PMID:9727004
